Organism: Homo sapiens
Source: Harmonizome dataset DisGeNET Gene-Disease Associations
Set type: disease
Association: gene-disease associations curated from genetic association studies
Measurement: genetic association by data aggregation from genome-wide association and other genetic association studies

Genes (12):
- ACVR1 (activin A receptor type 1)
- ADAMTS7 (ADAM metallopeptidase with thrombospondin type 1 motif 7)
- BGLAP (bone gamma-carboxyglutamate protein)
- COL1A1 (collagen type I alpha 1 chain)
- DPEP1 (dipeptidase 1)
- NOG (noggin)
- NR0B2 (nuclear receptor subfamily 0 group B member 2)
- PTPN6 (protein tyrosine phosphatase non-receptor type 6)
- SDC2 (syndecan 2)
- TNFRSF11A (TNF receptor superfamily member 11a)
- TP53 (tumor protein p53)
- USP6 (ubiquitin specific peptidase 6)

Set: Myositis Ossificans
A myositis that is accompanied by ossification of muscle tissue or bony deposits in the muscles. (Human Disease Ontology, DOID_668)
Link: https://www.disgenet.org/browser/0/1/0/C0027122
